microRNA set: GO0032781 positive regulation of atpase activity
Species: Homo sapiens
Database: miEAA, miRWalk GO mature

microRNAs (19):
hsa-miR-335-5p, hsa-miR-222-3p, hsa-miR-99b-5p, hsa-miR-21-5p, hsa-miR-378a-3p, hsa-miR-92a-3p, hsa-miR-196a-5p, hsa-miR-615-3p, hsa-miR-30a-5p, hsa-let-7b-5p, hsa-miR-133a-3p, hsa-miR-503-5p, hsa-miR-193b-3p, hsa-miR-16-5p, hsa-miR-34a-5p, hsa-miR-1-3p, hsa-miR-124-3p, hsa-miR-106b-5p, hsa-miR-214-3p
